# phosphatidylinositol phosphate phosphatase complex

Organism: Homo sapiens
Source: Gene Ontology annotations
Aspect: cellular component
Evidence codes: NAS non-traceable author statement

A protein complex which is capable of phosphatidylinositol phosphate phosphatase activity.

Genes annotated directly (1):
- ACP3 (acid phosphatase 3): part of, NAS PMID:24747769

Identifier: GO:1904144
Parent terms: is a phosphatase complex
